TTK (TTK protein kinase)
Homo sapiens, KEA3, PhosD.All library

Content: substrates predicted by PhosD

Predicted substrates (246):
ABI1, ABI2, ABL1, ABL2, ANAPC4, ANAPC7, APTX, ARHGEF17, ASAP1, ATM, ATR, AURKA, AURKB, BAIAP2L1, BCAR1, BIN1, BLM, BMP2K, BMX, BRIP1, BTK, BTRC, BUB1, BUB1B, BUB3,
CBL, CBLB, CD2AP, CDC16, CDC20, CDC27, CDCA8, CDK1, CDK2, CDK5, CDK7, CDK8, CDK9, CDKL5, CHD3, CHD8, CHEK1, CHEK2, CHUK, CILK1, CLK3, COP1, COPS2, COPS3, COPS4,
CRK, CRKL, CSNK1A1, CSNK1D, CSNK1E, CSNK2A1, DAPK1, DAPK3, DCAF1, DCAF7, DDB1, DDB2, DDX17, DDX3X, DDX41, DDX5, DNAJC7, DNMBP, DOCK3, DUSP15, DYNC1I1, EFS, EGFR, EIF1AX, EIF2AK1,
EIF2AK2, EIF2AK3, EIF4A3, EP400, EPHA3, EPHB2, ERBB2, ERBB3, ERBB4, ERCC3, ERCC6, FANCG, FANCM, FYB1, FYN, GPS1, GRB10, GRB2, GRWD1, GSK3B, GTF3C3, HCK, HIPK1, HIPK2, HIPK3,
IFI16, IGF1R, IKBKB, INPPL1, JAK1, JAK2, KDM6A, KDM6B, KIT, LATS2, LIG3, LRBA, LRPPRC, LRRK1, LRRK2, LYN, MAP3K1, MAP3K4, MAP4K1, MAP4K5, MAPK1, MAPK10, MAPK11, MAPK14, MAPK3,
MAPK6, MAPK7, MAPK8, MAPK9, MAPKAPK5, MCRS1, MDC1, MELK, MKI67, MNDA, MRPS28, MTOR, NABP2, NBEA, NBN, NCK1, NCKIPSD, NEDD9, NEK3, NEK8, NLK, NTRK1, NUAK1, PAK2, PAN2,
PBK, PHKG2, PIK3R1, PIK3R2, PLCG1, PLK1, PLK3, PPP1R13L, PPP2R2A, PPP2R2B, PRAM1, PRKCA, PRKCD, PRKD1, PRKDC, PSMD3, PSTPIP1, PTK2, PTPN6, PWP1, RAE1, RANBP2, RASA1, RBBP4, RBBP5,
RBBP7, RFWD3, RIN1, RIN3, RNF8, ROS1, RPA1, RPA2, RPA3, RPL8, RPS6KA1, RUNX2, RYK, SEMA7A, SH3BP2, SH3KBP1, SHANK3, SHB, SHC1, SHD, SHE, SMAD1, SMAD2, SMAD3, SMAD7,
SMARCA4, SMYD2, SOCS1, SORBS1, SORBS2, SORBS3, SPTA1, SPTAN1, SRC, SRPK1, SRPK2, STAT1, STAT6, STK11, STK4, STRAP, STUB1, SUPT6H, TAF1C, TAF5, TAF5L, TBK1, TEC, TEP1, TNK2,
TP53, TP53BP2, TP53RK, TP63, TP73, TRRAP, TSSK1B, TTK, TULP4, UBASH3B, UHMK1, VAV1, VRK1, VRK2, WDR33, WDR48, WDR5, WDR82, WRN, YBX1, ZAP70
